POTASSIUM DICHROMATE
Homo sapiens, DSigDB

Evidence: text mining of abstracts

Genes named with it (2):
- GPX1 (glutathione peroxidase 1): PMID 23534497, 25097524, 21515038, 22115772, 21681464, 23387242
- SLC7A1 (solute carrier family 7 member 1): PMID 23534497, 25097524, 21555272, 22115772, 21681464, 23387242
